Set: integral component of mitochondrial membrane (GO:0032592)
Species: Caenorhabditis elegans
Database: WormEnrichr library Coexpression Predicted GO Cellular Component 2018
Set type: genes predicted for the term from their co-expression with genes already linked to it

Genes (162):
alg-3, ZK945.8, best-25, spe-44, Y39G8C.2, F36H12.9, sod-2, Y38H8A.4, T05A7.6, elo-8, his-70, ttbk-8.2, ant-1.4, ndub-8, tag-344, gsp-3, alg-4, C05C12.1, psme-3, K06H7.8, W03A5.1, msd-4, F26A1.4, acdh-4, T27E9.2,
Y106G6D.4, fis-1, paf-1, spch-2, ttbk-8.1, T05F1.8, pck-3, ZK666.8, cdc-25.4, H05L14.1, fer-1, W06F12.3, C56A3.8, smz-1, C14B9.10, T15B12.2, obr-2, C09B9.85, lsm-6, ndua-2, ZK354.2, sdhd-1, K11C4.1, C27D6.11, nduf-6,
F35C11.3, C55B7.10, ZK354.6, F21F3.2, spe-41, B0207.7, C28A5.6, sucl-2, gskl-2, W03G9.5, Y106G6E.1, mai-2, pbs-3, smz-2, C33F10.12, ndua-7, C27D8.1, ndua-5, tsp-18, T19D12.5, ndua-12, Y69F12A.1, ZK970.8, F26A1.3, C50F4.10,
lpd-5, C03C10.2, twk-37, D2024.1, kin-35, cyc-2.2, C24D10.6, best-6, Y65B4A.9, nduf-5, R10D12.10, nuo-6, ptp-5.1, ttbk-2.1, M05D6.1, F53C3.1, ZK507.1, C26E6.1, cpb-2, B0218.5, F59A6.4, spe-9, best-26, msd-2, C09D4.3,
cyn-2, T05C12.1, spe-11, C10G11.8, C50H2.7, F32B4.2, ndab-1, acdh-8, Y73B6A.1, ndub-3, W02B12.12, C28F5.4, sams-5, exl-1, M7.7, R13H9.6, F23C8.8, best-11, D2045.5, djr-1.1, K07A3.3, ttbk-2.2, F25F2.1, spe-6, ZK507.3,
C14C10.1, spch-1, best-12, tsp-19, mrpl-21, C14A4.13, C02G6.2, C06A8.6, tag-191, msd-1, asg-1, Y71G12B.27, natb-1, gsp-4, F38E1.3, C08F8.6, fog-3, klp-17, spe-55, tin-10, moma-1, ife-1, C49C8.1, T11F8.4, ZC581.2,
F33D11.7, spe-4, B0524.2, htas-1, F41G3.5, frk-1, K09E4.1, Y44A6D.5, spch-3, pbs-4, C34B2.3, mrpl-18
